Organism: Bos taurus
Source: Gene Ontology annotations
Aspect: cellular component
Evidence codes: IBA biological aspect of ancestor

Genes annotated directly (1):
- STIMATE (STIM activating enhancer): is active in, IBA

GO term: cortical endoplasmic reticulum
A cortical network of highly dynamic tubules that are juxtaposed to the plasma membrane and undergo ring closure and tubule-branching movements.
Identifier: GO:0032541
Synonyms: cortical ER
Parent terms: is a endoplasmic reticulum tubular network; part of cell cortex
